Organism: Homo sapiens
Source: GTRD 20.06 (part 9 of 16)
Method: at least one ChIP-seq meta-cluster of the factor in the promoter, -1000 to +100 bp from the transcription start site

Bound genes, continued:
ZNF674-AS1, ENSG00000226410, AL121852.1, AL162430.2, JAG2, RPS27AP6, TAF12, AC138230.1, FBXW2, MIR7845, RPS2P17, NALCN, WNT5B, ESCO1, FARP2, ATP5F1C, AC025766.1, ENSG00000258650, AC078960.1, ENSG00000272053, RPL37A, MYH14, COL13A1, MIR4471, CWC15,
AC073429.2, OMP, BICDL2, ENSG00000227838, CABLES2, ADTRP, KCNJ5-AS1, LINC02343, XRRA1, CCDC196, CCDC169, ENSG00000277427, SUCLG2, Z98884.1, GZMA, APOE, ADCY1, C22orf39, GLRA1, ENSG00000216519, ENSG00000231069, ENSG00000258677, KCNE1, Z97198.1, COL5A3,
KRT87P, HCRTR2, ENSG00000251435, RN7SL771P, AC124067.1, ENSG00000275674, MIR1538, RPL31P18, RNU6-1291P, ENSG00000238287, LONP1, FBXL9P, ENSG00000223589, AC009034.1, RBBP5, ENSG00000213522, VTA1, DUSP3, OR6B3, LOC100420930, ZNF213, GNB4, FXYD5, PM20D1, AC027607.1,
CES2, ENSG00000188477, GPR176-DT, ENSG00000280373, ARHGAP11B-DT, ENSG00000243193, RPL36AP54, AC008870.3, EFNA3, RN7SKP222, BRD10, RPSAP10, ITFG2, LTB4R2, ZNF502, ENSG00000266256, EFR3B, AC104237.2, MED31, ENSG00000266954, AC099681.2, SNED1, SPATA3, ENSG00000250703, AL512506.1,
ZNF853, KRT8P39, CH25H, FOXO1B, ENSG00000275106, AC008877.1, AL662791.1, KIF18A, MAP3K14, LINC01611, MMP20-AS1, LINC01781, TRPM1, MCOLN2, SMS, CKB, IFNA20P, AC002347.1, ENSG00000260882, MIR4637, PCDHGB2, AC254629.1, AC010761.3, SHISA4, HOMER3,
SNORA60, IFI30, THTPA, SFRP5, IZUMO1, RDUR, RNU6-1313P, BTBD8, ALKBH7, AC090993.1, AL033381.2, LINC01483, ENSG00000260174, TRBV23-1, AC104662.2, P2RX5-TAX1BP3, ENSG00000228957, GATA6, AC002480.1, AC104984.3, HIPK1, PSD2, LINC00471, ENSG00000214264, DDX11L2,
PM20D2, KAT5, SHBG, RNU6-1252P, ENSG00000269419, APCS, ACOXL, ARHGAP1, TESC, RAP1GAP2-AS1, ENSG00000282988, CRIPT, LOC124900453, ENSG00000277957, CCDC180, NQO2-AS1, AL021878.2, BNC2, NDUFB3, ENSG00000227556, ATP6V1FP2, MTATP6P31, AL080248.1, CTNNA3, KCNC4-DT,
LPCAT2, H2BC11, ENSG00000251304, RPL35AP29, TGILR, ENSG00000259094, ENSG00000281571, AC008443.4, ENSG00000263682, RN7SL681P, LINC00347, ENSG00000270728, TLX2, PVALEF, BMS1P4, ENSG00000267142, ENSG00000259050, PLEKHM1, CCN6, FAM120B, AC009139.1, RUMY4, PDE4B, LOC105374647, CLIC6,
RNU6-269P, RSPH4A, RN7SL165P, SLC5A4-AS1, NKX6-1, LOC105376654, MINDY2-DT, AC015849.2, RNU6-308P, BBS10, ZNF678, GJD2, RNU5E-1, ESAM-AS1, LOC124900285, DLL1, ENPEP, RNA5SP77, ENDOV, SNRK, JAGN1, MATR3, AL157414.2, RN7SL531P, LOC105369595,
ENSG00000248770, MIR4756, TBC1D10B, GOLGA7B-DT, NKX2-6, SLC5A11, ZNF273, ACTG1P15, LINC01807, ENSG00000177418, ENSG00000224238, ANGPTL8, EIF3EP3, ENSG00000224400, AC023830.3, DSTYK, MIR4310, RN7SL869P, NEAT1, RN7SL303P, MIR101-2, USP48, MYH7, SLC16A7, CCT8L2,
SMIM13, MIR93, FTH1P22, ENSG00000236822, LDHAL6B, ENSG00000231723, KCNA5, ENSG00000231991, IQCM, RPL23P5, ENSG00000279625, ENSG00000270694, ENSG00000278013, HIPK1-AS1, ENSG00000271618, CEBPG, ARHGAP12, ENSG00000213303, APOBEC3F, SLC35G1, MIR647, IL2RG, LOC124907880, ENSG00000215452, PITX2,
BEX1, TRPV3, MS4A1, EXOC3, TRO, GADL1, LINC03095, SLC67A1-AS, DYNLT1, FBXO4, AC131212.1, GPI, CGB1, ENSG00000267063, AL663074.1, GLIS2, TMEM88, AL359881.2, RNA5SP321, ENSG00000234219, AC079352.1, ENSG00000223403, ENSG00000225779, RN7SKP286, AL133342.1,
OR51R1P, AC079328.2, ENSG00000231207, AC007950.1, AC011287.1, KIAA0319L, QSER1, SPCS2, HOXB7, CCDC71, BOP1, AP005131.4, ZNF589, PRKCZ, PDHX, MRPL44, ENSG00000179362, XRCC6P3, ENSG00000253382, RUFY3, HNRNPUL2, ENSG00000283619, LINC02266, LOC124900524, UBE2W,
ENSG00000228953, RERE, KCTD16, L3MBTL2, RNA5SP328, ENSG00000235286, SNHG12, CHAT, ENSG00000228074, CSAG4, RPL7AP47, SNX11, IGKV3-11, EI24P1, TYW2, ENSG00000265750, LOC100420423, ENSG00000225282, PPCS, ENSG00000255641, PLP1, ENSG00000255093, ALPK2-AS1, MIR5188, AC005972.3,
ENSG00000266149, ENSG00000235665, ZNF284, RAB19, AC019080.5, ENSG00000270149, NXN, FAM234A, KCNJ2, LINC02984, ENSG00000217805, R3HDM1, ENSG00000258666, LINC02608, IFT25, AL023881.1, PIERCE2, LOC112268173, ENSG00000259580, ATMIN, RPL26P35, ENSG00000279703, NAPEPLD, OR8B8, VSTM2A,
ANO3, ENSG00000227248, URB2, SLC28A3, LOC105372266, AL136501.1, LINC03025, CCDC138, MPPED1, TAF3, ADARB2, RAB7A, ENSG00000260765, MIR3613, ENSG00000226014, BCRP2, MGAT1, ENSG00000250535, AL121652.1, LINC01684, ENSG00000258971, AC009686.2, CA13, RASAL3, RNA5SP41,
RCSD1, GTPBP8, RN7SL577P, YIPF7, TEX55, ERMAP, NRXN3, MTCO1P15, COQ9, ENSG00000243696, NOVA1, TOP1, ENSG00000259477, ENSG00000228827, H6PD, LINC02317, AC091736.1, SSR3, AC040977.1, IPCEF1, LRRC7-AS1, HHLA2, MIR4263, RNF123, ENSG00000229431,
ENSG00000232851, AC006116.6, LOC124900534, SRD5A3, AMPD3, DDX43P3, ENSG00000256774, MIR4803, RNA5SP430, RPL7AP19, DERL1, CPA4, PANX2, ENSG00000269242, ENSG00000262583, ENSG00000257296, MIR6842, WDR87BP, AC100791.1, NARF, DTD2, BLOC1S2, ATP5PD, ENSG00000230037, SLC12A2,
AGAP2, HLA-DQA1, RNA5SP396, LINC02654, LENG1, TRIB2, DENND2A, CCDC183, PORCN-DT, KRTAP10-6, CARS1, ESYT2, AC026583.1, RPS10-NUDT3, ASB18, CROCC2, ENSG00000233307, LTA4H, HCG20, ENSG00000267740, ENSG00000279824, WDR72, ZNF792, AC087588.2, SNORA70D,
TCAIM, DEPTOR, PCDHGB7, AL592078.1, RNA5SP284, NOB1, TMEM115, AC018558.1, ZNF433-AS1, TACR2, ENSG00000283155, TMEM14B, ENSG00000250038, AC078962.3, RPS6KA3, ENSG00000258466, MED10, FAM8A1, GPR15LG, ENSG00000271681, KISS1R, AC091167.5, PRKCZ-DT, GSTA3, AP003419.3,
AC026367.2, ATG10, AC073476.4, AL117348.1, ENSG00000259786, RPL19P11, OR52I1, TRIB3, ENSG00000182814, RINT1, PCK2, AC245041.1, ENSG00000260519, LOC100421165, AP000866.6, VNN1, AC117394.2, PDCL3, ENSG00000278205, MESDP1, AC009237.15, NUCLEOLIN, ENSG00000200570, ENSG00000223478, ALDOB,
MIR200B, F2RL2, MIR3662, AC008738.3, POTEE, MIR519A1, NUDT8, ENSG00000279066, GCA, SPIN3, ENSG00000232605, AZGP1P2, ANKRD20A3P, KNDC1, MIR4488, ORC3, FBXO48, IDUA, NR2F1-AS1, HPCA, PPIAP68, LOC124902280, FBXW9, AC105935.1, AC083806.2,
ENSG00000230328, ENSG00000205596, SNORD14, ENSG00000223398, ENSG00000262302, ARMH3, IGKV1-27, FXNP2, ENSG00000235082, KLHL21, AC005884.2, MSI2, MIR3919, SAR1B, NDUFA2, ENSG00000256035, LRRTM3, ENSG00000279840, AP001007.2, R3HDML-AS1, SEPTIN11, ENSG00000214425, MIR4259, S1PR1, CREBBP,
MIR532, MIR7111, HJV, ZNF646, SLC60A2, AC005863.1, FAM91A1, AF279873.3, IGHD2-8, ENSG00000278200, EXD1, MAGEA4-AS1, FUZ, CFAP300, LRCH3, ENSG00000276332, LOC100421387, MGAT3, AC068234.3, SYT12, ENSG00000227014, AL662797.1, CATSPER4, ARSG, AC133961.1,
PDCD11, RMI2, AP001626.1, ENSG00000237438, ENSG00000278898, ENSG00000280414, ENSG00000279123, ENSG00000274721, ENSG00000230165, RNU6-161P, TREX1, ENSG00000265698, MPZL3, ENSG00000275234, AC093904.4, NINJ2, EEF2K, AC087277.1, AC009102.1, AC104129.1, AL121904.1, ATP5PF, CD7, ZSCAN29, ENSG00000234311,
ENSG00000249012, ENSG00000259348, DNA2, GNB2, AC018362.1, LINC01878, ENSG00000259421, BOD1, AC078795.2, LOC100289091, GYS1, ENSG00000236208, RAB42, RNU4ATAC16P, ACP5, RAP2C-AS1, LOC105377261, ALDH1A2, ENSG00000250966, LRRC52-AS1, ASS1, ENSG00000266013, PAK4, ST6GALNAC6, WARS2-AS1,
KCNE4, ZNF91, MIR6081, LYPD4, ENSG00000280109, ZNF521, CTNNA2, ENSG00000275787, AC007389.5, AC119677.1, RBM5, RNGTT, ELANE, C9orf78, ENSG00000253421, RTL3, SERGEF, SEMA5A-AS1, AC078909.1, AC087235.2, MEPCE, ENSG00000250770, FOXI2, DAZAP2, AC105450.1,
RN7SL720P, SIPA1L3, PGCKA1, TREX2, RASD2, NINJ1, AC098820.3, LINC03007, LOC124904882, ZSCAN30, SOX4, RPL7L1, ANKS1A, UFD1-AS1, AC084030.1, CERS4, AC025946.1, CHAF1B, ENSG00000253899, ENSG00000270555, TBX18, NACC1, SLC68A1, RPS19P2, PHIP,
NHEJ1, ENSG00000244153, TLE1-DT, ENSG00000270301, UPP1, MIR512-2, RSPH14, ZNF609, AC125257.1, ENSG00000176912, ENSG00000196395, AC096543.1, MBD3L1, FAM168B, LINC02043, ZNF701, RNU7-50P, RPS4Y1P1, AL356133.2, ABT1, C1orf185, IL33R, NDUFA6, RRAD, CRIP3,
MTNAP1, PNMA1, PIGP, CBX3P10, ENSG00000213526, EEF2, ZBP1, FKBP9P1, PIK3CA-DT, KILH, SRSF8, SDR16C5, MIR6776, PAPOLB, ELMO2P1, AL136531.1, YPEL2, RBM20, ENSG00000230142, ARHGEF3, ENSG00000180867, MAFF, ENSG00000269622, AC084757.2, LINC02682,
PDE2A, PITPNM2, RN7SL332P, OFD1P17, GCNT1, RAB6D, SIRT5, RSL24D1, ENSG00000149443, ENSG00000211491, LINC02633, ATXN3, AC124798.1, AC007684.2, ENSG00000260103, EPS8L1, ENSG00000229143, KLHDC10, SEMA4G, LARP6, ENSG00000234041, ENSG00000224906, TLK1, KCTD14, ENSG00000260726,
RN7SL542P, DNASE1L1, CAPN7, ENSG00000257820, CTDP1, PLEKHA5, SLC43A2, ENSG00000213778, LINC02870, CLEC4E, ENSG00000248537, AC018680.1, AC121761.2, AC112219.2, LINC02424, ENSG00000229131, CXXC5-AS1, SARS2, EEIG2, LOC100421868, ENSG00000213076, CERKL, AC017104.1, ELOVL5, TTC33,
MNAT1, MIR4480, NPR2, NHSL1, TIMM23, ENSG00000214145, SNORD77B, MYL12-AS1, PABPC5-AS1, CATSPERH, ENSG00000201308, HNRNPA3P10, AC092435.1, ARL14EP-DT, RAB11FIP2, AP000842.1, IGSF21, PTPRH, ENSG00000239432, LINC01293, C12orf42-AS1, SEBOX, RPH3AL-AS1, ENSG00000259864, MIR548F2,
ITM2B, TMEM125, ASB6, MIR5589, DENND6A-DT, RETREG3, TMEM59, CDK4, NTAN1P2, AL365205.3, ENSG00000234104, C16orf96, ENSG00000256108, OR9G4, SDSL, GPSM1, ENSG00000236591, MYOG, SOX9-AS1, EYA2-AS1, RN7SL551P, ENSG00000230287, SNORA80D, ENSG00000253041, PMS2P4,
ENSG00000283627, LDAH, RNU6-991P, ENSG00000240960, AC012615.4, ENSG00000182722, LOC124900460, CHD9, MTND2P40, FGF22, EPHA1, AC120114.2, RNU6-356P, BMP2K, USP17L13, RN7SL494P, ENSG00000213277, ENSG00000206168, ENSG00000279608, ENSG00000237436, AC100797.1, CPB1, CEBPA, ENSG00000283472, SYNDIG1L,
AC062004.1, ENSG00000260082, SLC16A1, AC006064.5, AC084824.5, PRODH2, CLEC3B, STAT5B, GNL1, LRRC10, GOLGA1, GBP1P1, ENSG00000233951, ENSG00000237329, AC087239.1, ENSG00000247317, ACTR3-AS1, ENSG00000267656, AL365258.1, ERFE, ENSG00000270558, GOLIM4, CDA, KRT80, ENSG00000279794,
AC061975.7, ENSG00000271779, FLG, TBC1D5, ENSG00000235663, ENSG00000253166, ENSG00000259963, ENSG00000272822, MIR4521, MR1, DLG2, SWT1, RECQL, ZNF101, BX284656.1, UCHL3, C17orf58, COLEC12, SPRTN, ENSG00000273259, CUL3, AL353796.1, LINC00879, LTAP1, CHCT1,
AC009097.3, LINC00114, PKN3, PRL, MRPL32, SLC30A5, LOC100420226, LEFTY2, AL360268.1, MROH2A, ZNF785, FOXL1, MIR4685, POLR2DP2, ENSG00000225975, SLC48A1, ENSG00000272619, LINC00624, ROSSALIND, CIAO2B, ENSG00000279450, RNU6-247P, AC023347.1, SLAMF9, TSN,
INAFM1, LAMTOR5, ENSG00000271857, AC004471.1, JPT1, YAE1, PCCA, RNU7-65P, HOATZ, JCADP1, SNORA73, ENSG00000240992, SAC3D1, AC006013.1, AC107294.1, IPMK, MTHFD2, YY1AP1, SPCS3-AS1, AC003070.1, RPL23AP36, AC243654.3, RPS15AP23, GREM1-AS1, AC068898.1,
AGAP3, ENSG00000270587, PIN1, PLCG1, ST14, GABBR1, ENSG00000237580, AP003680.1, AC012485.1, MORN5, TTC14-DT, LMNB1-DT, RESF1, THAP12P3, BACH2, SHISA6, ZNRF1, RNA5SP413, ENSG00000223749, DNAJA1, ENSG00000224815, ENSG00000229509, LOC100133225, KRT18P18, AMIGO1,
ENSG00000266473, AP003306.1, ERVFRD-1, OR52J2P, ERC1, MSH5-SAPCD1, ZNF561-AS1, AL031123.2, PIWIL4, MIR6750, ENSG00000225816, ENSG00000283228, ZC3H3, HBZP1, CCL22, ZNF169, MIR520C, THYN1, AP000424.2, LOC124905271, ENSG00000271322, MCM9, ENSG00000224167, RAPGEFL1, AC015712.4,
TXLNB, ENSG00000235347, ENPP2, CRBN, ENSG00000268938, B3GNT3, ELAVL4-AS1, ENSG00000271022, ENSG00000248590, ENSG00000235205, ENSG00000219027, UGT2B7, FBXO5, PRICKLE2, ENSG00000279691, HSPE1P26, LIPT2-AS1, ENSG00000270788, MPHOSPH8, MIR4418, TMEM72, RAD23BP1, APC, ENSG00000279394, FGF11,
ENSG00000228917, HSP90AA1, PIGB, CPNE5, LANCL1, ZNF729, ENSG00000239218, NRG2, PMS1, TMEM141, H2BC8, TMEM191B, PTRH2, LHFPL1, LOC124900440, POMGNT1, TRAV40, KCNJ16, AL353732.1, ENSG00000259285, AC012213.4, ENSG00000204894, SLC26A6, KLHDC9, ENSG00000255723,
FUBP3, LOC100421527, GXYLT1, ENSG00000219604, AC108747.1, AL031599.1, MAPKBP1, LSP1P4, ENSG00000170919, CDH2, WSB2, PEX7, DLX1, DSG3, ENSG00000223935, ADAD1, ENSG00000258493, ENSG00000263326, RNU6-483P, CHCHD4, DNAJB9, CSMD2, CLDN4, SLC19A4P, TNFRSF4,
PMP22, AL352979.2, MPPE1P2, RNF113A, COA1, KIF4A, TDRD6-AS1, TEDC2-AS1, AL021026.1, CCDC66, ENSG00000248668, ENSG00000230630, INTS15, AC012510.1, LCEP1, PRR29-AS1, RNU7-181P, ENSG00000213509, ENSG00000235410, RN7SKP220, LILRB4, HTRA3, AC092119.3, MMP1, UBN1,
AC026471.4, ENSG00000231933, ENSG00000229550, RNU6-999P, CKS2, GPRASP1, MAPKAP1, GGN, ENSG00000267278, SLC18A3, ENSG00000267786, HLA-DPB2, POU3F1, AC012170.2, ENSG00000283040, GUCD1, ENSG00000220541, ENSG00000227803, LCN12, CRMP1, LINC02941, ENSG00000279700, AC104564.2, ENSG00000272160, CORO2A,
GLMN, RNU6-196P, AC099811.5, FILIP1L, DUSP26, FCHO1, AC092920.1, MGAT4B, ENSG00000215562, AC073046.1, ADORA2A, STAC2, AC019209.1, SCHIP1, LINC00397, GLIPR2, GIT1, ARHGDIB, RNF122, MIR3926-1, LINC01031, AP003396.3, LINC00870, ENSG00000262000, ENSG00000248336,
TIGD6, HMX2, AL590666.3, AC091231.1, OR51J1, ENTPD7, TPD52L1, LINC00942, RNF216, ZNF416, AC005908.2, ENSG00000236360, LINC02725, MSRB3, LY6E, TGIF2-RAB5IF, AL358790.1, BORCS8, ENSG00000259560, DCTN1-AS1, ENSG00000250716, BCL11A, SLC27A4, SYAP1, EPB42,
B3GNT4, MTURN, ENSG00000225182, RNU7-169P, DYNLL1P6, NCR3LG1, ENSG00000279670, RPL28, RNU6-314P, POU2F3, AJAP1, MIR6515, PCMT1, SLC9C1, ALMS1P1, LSP1P1, LINC02803, AC025566.1, RPS15AP18, VPS25, ENSG00000270745, LINC01877, SNX21, ENSG00000281325, MRAP2,
PURPL, AL513164.1, RSRP1, DPYSL4, LINC01941, ENSG00000235617, ENSG00000274316, ENSG00000270997, CDC42EP3, GALR2, PRRX2, S100A4, TARDBPP2, ENSG00000276412, A2MP1, CCDC61, ENSG00000248881, RNU6-1032P, LOC124906345, RN7SL644P, ENSG00000230882, RNY4P6, FAM174C, ENSG00000219881, PEX11B,
GALNT18-AS1, VPS37D, CCNYL2, AC019080.4, RNU6-1158P, AL080317.1, ENSG00000253785, RNU6-205P, LINC01486, RPL23AP72, PEPD, AL009050.1, AC022431.1, NME5, AC002480.4, AC015712.1, ENSG00000255267, GPN1, ENSG00000282995, AC092608.1, SSTR5, ATRAID, CIDEA, SCARNA10, ENSG00000213331,
SCNN1A, ENSG00000224415, DYNC2I2, DNM1L, RN7SL323P, PTTG3P, ENSG00000200895, ENSG00000232555, SH3PXD2A-AS1, KCNIP4-IT1, POLR1F, RPS23P3, P2RY6, RPL21P116, AC114546.2, MIR4795, AKR1C4, ENSG00000224620, PRCC, ENSG00000278333, CHRNA5, ENSG00000231942, ENSG00000248717, AC124861.1, LYSMD3,
FAM133EP, RHOQ-AS1, AL354892.1, FOXM1, ENKUR, AC108134.2, AL022067.1, KCNN3, LACTB, ZKSCAN3, PARP2, PROKR2, SPINK2, RPL36AP11, AC084876.1, NUDT6, DUSP13B, JAZF1, DDRGK1, WIZ, ARB2A, ENSG00000237099, ENSG00000233691, AC010531.7, SYTL1,
TCEAL1, IGLV1-44, ENSG00000253630, AC007953.1, CFAP74, TMCO1, AP001453.1, PACSIN2, XRN2, SATB2-AS1, GNA15, TNIP3, USP11, ZNF714, ENSG00000256925, SEC22C, RASSF8, IRAK4, SNORD59A, YBX1P4, DAGLB, CMTM3, EIF1, RPS4Y1, LGI3,
DHX58, FLT1, AL157413.1, ENSG00000244213, CHRM3, AL592431.2, LTBP1, PRANCR, RNU6-1004P, ENSG00000280494, SLC49A3, LOC107985020, LOC124900370, ZP1, LINC02066, TTC41P, FUT4, ENSG00000279747, SRCAP-AS1, CD40, HES7, MTERF1, LINC00592, MORC1, ENSG00000272135,
RNA5SP190, ENSG00000275681, TDRD10, AL359094.2, ZNF747, ENSG00000275540, CSN1S1, URAD, ENSG00000189089, ENSG00000236580, PSMD7-DT, EGLN2, ENSG00000184523, MIR6737, AC023595.1, MT-TD, U6, LOC107985876, CYP2T1P, AP001437.1, LOC391798, ENSG00000236549, SNX5, AL117335.1, ENSG00000267325,
ETS1, RABGEF1P2, ENSG00000226670, ENSG00000004866, COL24A1, ALKBH2, ELK3, IGHMBP2, DZIP1L, ENSG00000251730, ENSG00000244036, ISM2, LENEP, ENSG00000264058, CRLF3, ENSG00000275915, SRM, RPS29P14, HM13-IT1, LINC-PINT, IGHJ3, POC1B-GALNT4, ANO9, ZNF93, CPNE1,
AC104662.1, ENSG00000270980, ENSG00000236476, EHMT2, GALNT10, AP006333.1, HPF1, FRMD8, ENSG00000213478, OR10Q1, PSG1, NRIP3, ENSG00000276965, ENSG00000280451, CAVIN3, PTPRK, PTGR3, LDB2, ENSG00000280255, NET1, LOC105375268, CFI, AL110504.1, RNU6-567P, RB1,
HSPB6, TMEM275, TOM1L2, USP27X, LOC100418723, RNU6-823P, ENSG00000158482, C6orf141, PNMT, LDLRAD2, LINC01640, AL161729.2, ENSG00000258568, ENSG00000223745, TRPT1, LOC101928188, ENSG00000237107, AL669970.3, RIOX1, ENSG00000245904, CARMIL2, ENSG00000230029, TCHP, HMGCLL1, ENSG00000253079,
KIT, SIM2, EMID1, AC063962.1, MAX-AS1, LOC105375070, EEF1GP3, ABCC8, LINC00607, RPL19P5, DENND11, MAFTRR, ENSG00000247311, DDX23, LOC124905119, FAM149A, ENSG00000240050, ADO, LOC100421259, AL031666.3, IGBP1, EGFLAM-AS1, MOV10L1, FETUB, AC118755.2,
MYEF2, FCHO2, ENSG00000269154, AC239803.1, SMPD2, AC005954.1, DMRTA2, MARCHF3, PRSS12, OR4D9, LRP8, SUFU, PTCD1, KIN, TMEM205, RAB3GAP2, ENSG00000225302, RNA5SP434, SUN1, RPL31P43, AC068643.1, WFDC8, GGT5, ZNF296, SRRM3,
CELSR3, HAUS8, ENSG00000272172, ENSG00000249014, MIR212, PSMD8P1, TRIM66, ENSG00000224441, ENSG00000270347, TXNDC2, KRT17, COPG1, SMAGP, ENSG00000250182, ENSG00000215326, ENSG00000276385, SEMA7A, PAPPA2, GUCA1A, ZHX1, RPL23AP79, EHD4, AC104350.1, NF2, RN7SKP295,
MOCS3, LINC00626, ANKDD1A, STON1, CACNA1B, ENSG00000271343, MGAT2, MYRIP, PRELID3B, ENSG00000249319, FAM161A, AL158211.3, ENSG00000251296, ENTPD3, LINC01840, LOC124900471, RNU6-1136P, POLD3, ABHD10, LINC02179, MHENCR, ENSG00000258311, ENSG00000272502, MAP4K3-DT, ENSG00000234036,
LINC01011, VPS35, ISX, ESPN, SH3PXD2B, GRASLND, CIMAP1A, CT75, OR5K1, AHCYL2, UBLCP1, ENSG00000271099, DUSP19, ENSG00000269069, PPIAP32, RIMS4, TMEM87A, BIN2, MBTPS1, NEFL, TDRG1, CDH12, SLC25A32, DOCK4-AS1, PHAX,
AC138207.4, ENSG00000259333, PHYHD1, VPS26CP1, GABPA, FBXW8, FXYD4, RN7SKP144, ENSG00000213297, BPIFC, ENSG00000249516, MIR645, SPMIP3, ENSG00000271192, ISG20L2, AL159169.2, AC009950.1, TMEM202, ENSG00000234872, ENSG00000270593, AC108751.4, AC106754.1, MIR3661, NIPSNAP2, RN7SL382P,
AC005392.3, SPECC1P2, SEPTIN7P6, AC008121.3, GNAI2P2, RPL7P29, ENSG00000269921, R3HDML, PPIL2, PRR3, RN7SKP61, AC018690.1, ENSG00000232525, WNT1, ESRRA, CPDP1, UNC50, SPATA45, ENSG00000226853, ENSG00000267002, ENSG00000280349, C2orf78, SMOC1, RNU6ATAC14P, NCKIPSD,
EFCAB6, SMIM1, ZNF616, AC004672.2, ENSG00000213925, JKAMPP1, AL121929.2, AC114284.1, SPATA22, ENSG00000273998, MIR3621, KCTD6, AC138028.5, TRHDE, ACIN1, AC021192.1, ENSG00000254314, SNRPB2P1, AL031651.2, INPP5J, TAF13, CEP83-DT, RNU1-105P, AC017100.1, AC099554.1,
LINC02955, SPIRE1, ENSG00000256851, LOC124905716, ENSG00000224751, LINC01963, AL138478.1, RHOXF1P2, AC080162.1, ATP6V1G1, MAPRE1, ENSG00000204188, NLK, ENSG00000226790, NMRAL1, AC027338.2, OR7E156P, RNU6-1169P, ATP11AUN, TNNI3K, RNA5SP436, ENSG00000225406, MIR4659A, ENSG00000236080, LOC100420572,
AC027514.2, WTIP, ENSG00000258793, ENSG00000271631, AC073257.1, AC005180.2, ENSG00000266397, AC092117.1, LCOR, SDHAP4, ENSG00000214189, AC092376.1, ENSG00000267654, AL592494.2, ENSG00000276670, MBL2, ENSG00000258018, RNF138, VN2R10P, ENSG00000278004, RNU1-7P, ENSG00000271173, PPM1F, PCSK1, ATP6V1F,
OSM, PPP1R12C, OR52N1, AP001189.5, AC021483.2, RAB4A-AS1, LOC107984643, C9, KLHDC8A, BICC1, ENSG00000236442, KLB, ENSG00000236648, HSPA8, CHD1, ENSG00000279641, XPOTP1, SLC25A1P5, ENSG00000231409, AC098934.4, SELENBP1, ENSG00000281655, LINC02055, ENSG00000255230, RNU6-1200P,
LRRC37A5P, AC018878.1, IFITM2, LGALS13, PPP2R5C, GPR160, RBFOX1, MAGEH1, LLGL2, ETS1-AS1, RGMB, AL359317.1, ENSG00000263551, SHISA9, DNAAF9, BAG5, LOC124901197, RPL15P16, AC005614.1, NUP98, CASC2, ENSG00000254114, ARHGAP4, EIF5AP2, ENSG00000250195,
ENSG00000198454, ENSG00000279221, COX7CP3, PLVAP, ATP2B4, ENSG00000265038, RNF170, ENSG00000228481, AC135166.1, TIGD2, TRAIP, ENSG00000223777, LARGE1-AS1, CCDC92, TRAJ45, POU2F1, ENSG00000273596, RNU6-1330P, BBS9, ZNF808, AL354674.1, ITGAD, MAP3K20, LINC02685, SOX7,
GPRC5D-AS1, CMTM2, NHLRC4, PTHLH, LINC00910, VAMP7, TTC23-AS1, MICALL2, ENSG00000266824, THNSL2, HUWE1, WWTR1-AS1, WFDC2, SRP14P3, AC084082.1, CTBP1-DT, H3C1, ENSG00000162685, PADI3, ENSG00000279036, OTOP1, AC022367.1, ENSG00000279696, MLNR, FSIP2,
ATP13A1, LINC02372, SPATA8-AS1, NTAN1P3, PAXBP1, FGF2, CPE, ENSG00000267484, AC012615.5, DIMT1P1, ENSG00000278958, ENSG00000277479, AC012435.3, MIR103B2, UBE2FP3, LINC02434, TRAPPC8, MIR7976, AC105105.4, ACSBG1, MEAF6, STAT6, LCK, ENSG00000249930, UBA6-DT,
TMC2, AP001527.1, AC008708.1, RNA5SP173, ENSG00000279238, NDUFB4P12, AC079336.4, C6orf136, MYLK, CCP110, ENSG00000217372, PTBP3, RAB6A, SFPQ, ADGRA1, HKDC1, ENSG00000240868, ENSG00000263252, OPA3, HACD3, STXBP5-AS1, HTATIP2, LGALS2, ENSG00000230438, AC005355.1,
IL10RA, ZNF229, CNTFR, PAM, AC114980.1, HSD17B6, LZIC, AC011396.1, CLK4, ZNF675, IGFBP1, MIR1302-8, LINC02906, RNU1-45P, RIC3-DT, IFNWP18, OR10J1, RNU6-212P, AC011374.1, MACC1-OT1, CD151, INTS8, LUC7L, STARD3NL, UBR3,
SCUBE1, IAPP, SYTL4, MYT1, FRS3, SCFD2-AS1, BBX, ENSG00000267332, ENSG00000228289, RNU6-158P, IL15, LOC100420990, LOC102723701, PSMD10, PCDHGC3, BACE1, RNA5SP418, FLNB, SNW1, DCT, NDRG2, ENSG00000250771, RN7SL304P, SPON1, LINC00563,
ENSG00000259738, TRAPPC9, RNU6-226P, ABHD12, RAF1, WNT2B, ENSG00000188765, AL133355.1, FZD10-AS1, MCOLN3, LOC105370777, ENSG00000226608, GFPT1, AL731577.2, IMPA1, PAPLN, ENSG00000235733, ENSG00000240435, OLFM1, ZDHHC11, FEZF2, PAH, ENSG00000254192, R3HDM2, ENSG00000250562,
DNAH9, RPL19P8, WFDC11, ENSG00000213525, PFKFB3, RNU2-18P, HTR7P1, SLC24A2, ARHGEF28, OR2I1, KHDC1-AS1, OVCA2, KLHL38, GSTP1, ENSG00000220412, ENSG00000227160, RPL6P19, PARP11, AC005540.1, ENSG00000276868, RPL21P69, ENSG00000239607, NAF1, AC011481.1, ENSG00000277803,
CLDN8, AC005537.1, FAM162A, LOC644169, YWHAE, LAMB4, EML2, LINC01905, CHORDC1, AGXT, KLHL22, NDUFA10, CYTH3, LSM12, KLRF2, AC092746.1, CDHR3, IFT80, AC099063.1, ULBP2, TEPSIN, ENSG00000230104, AC099509.2, RPL18AP14, LINC02458,
AC005229.4, AGAP1P2, AC103808.3, CTRC, ENSG00000219790, MIR877, GGTA2P, RNU7-27P, SMIM14-DT, AC009305.1, UBAP1, ENSG00000225678, ST6GALNAC6-1, CYP2C8, RNU6-1328P, ENSG00000261029, CTXN2, RIIAD1, HIST1H3C, ENSG00000278939, NFKBIA, ENSG00000224092, MIR4456, ENSG00000234835, FBF1,
MKLN1-AS, ENSG00000232799, ENSG00000255018, ANKRD17-DT, LONRF2, ENSG00000241889, ENSG00000250756, ENSG00000267905, LOC100289037, DCAF8L2, LINC02620, LRP3, MIR548Z, GPR85, SLC25A22, MIR8056, MRPS5, GMPPA, H1-2, MMRN2, MPST, ENSG00000248444, QKI, ENSG00000256007, LOC101927798,
RBM24, IFIT3, PDX1, AC073651.1, ENSG00000224334, ENSG00000267725, FRG2KP, LOC124900407, LRRC10B, AL139424.1, PHC3, VWA2, LINC02402, PER3, TCP11, ENSG00000279772, TMEM215, ENSG00000227242, ENSG00000282827, AL356421.2, AC064801.1, LOC124902337, MIR758, RN7SL571P, FTO,
ENSG00000281941, PIGG, RPL12P3, ENSG00000237148, RNU6-282P, CCT5, ENSG00000277653, GNPNAT1, IGHV3-62, ENSG00000267767, ENSG00000260235, STARD3, ENSG00000255505, RCAN1, AP005432.2, ENSG00000266356, ENSG00000254635, ENSG00000225808, ENSG00000215210, SURF2, MIR3681, RMND5A, ENSG00000205625, EDARADD, CDC42BPA,
Z93241.1, NTNG1, ENSG00000272853, POP1, RNU6-1309P, FBXO25, TOGARAM1, IRF1, DGCR5-1, SNORD113-9, ATP5PO, RNU6-1003P, OBSCN, KRTCAP3, LINC02908, ENSG00000255007, ENSG00000276150, AL034428.1, RNU6-47P, NPEPPSP1, PROK1, LINC02261, SYTL5, ENSG00000232983, APOF,
RGS5-AS1, ENSG00000233711, PLA2G2A, ZNF468, ENSG00000279478, RPL21P18, NOS3, RAB23, ENSG00000259512, MYBBP1A, FAM66B, IL12B, PKP4, ENSG00000230710, ENSG00000268864, ENSG00000252989, RPL23AP20, EVA1B, GNPAT, ZNF286B, ENSG00000280285, NRG4, C22orf15, AL137071.1, HSPE1P22,
MIR5697, PLEKHO1, AC055717.1, IL11, SNORD114-23, AL137060.3, GSTA12P, ENSG00000270313, SLC6A16, RNF168, SCT, ENSG00000229647, MCMDC2, FXYD7, COL23A1, SNORA44, ENSG00000179420, DDA1, ENSG00000280122, AL033528.2, AC137590.2, ENSG00000237039, ENSG00000229447, LINC03050, AC019186.1,
MIR633, OR5P3, SLC38A10, VAV2, EEF1A1P16, BPIFA2, ENSG00000262660, PDE6A, SNORD24, ZNF778-DT, ENSG00000250973, RPL31P52, MSX2, ENSG00000280163, SLC39A14, ENSG00000255443, SLC39A7, AL390778.1, LINC00641, SLC38A3, CSGALNACT1-AS1, MYG1, CHST11, RPL10P13, RPS6P19,
RNU6-618P, CDC42BPB, TRDN-AS1, AC036214.2, ENSG00000214881, TFGP1, RPL34P18, TLK2P2, ENSG00000226131, SIMC1, AC022733.2, RNU6-1238P, RNASE3, CEACAM19, LOC124905268, ENSG00000250519, SLC30A3, ENSG00000255234, BRD7, ENSG00000270316, NR2F2-AS1, PTPRQ, ABCF2P1, MAGED2, AL118556.1,
ENSG00000276784, ACAD9, ENSG00000269516, AC012501.2, ENSG00000260249, ENSG00000231441, ZNF81, ENSG00000264575, TMEM44, CREB3L3, ENSG00000268884, FLCN, PPP4R3C, LINC00703, DYNC1LI1, KRT7, MDGA2, LINC00581, AL133406.3, NCOA3, MYH15, KRT13, AL135960.1, ITGA2, THSD7A,
NACAD, ENSG00000266997, RN7SL144P, RNU6-917P, ZNF205, MRPL20, ZSWIM6, VPS13A, TCP1P3, TRIM27, MT-ND1, SAFB2, AC104984.1, PARD3, BTBD7, BNIP2, NEXN-AS1, SNORA19, LINC01502, AC092168.2, ENSG00000226781, GAB2, AP003119.1, DPP6, ZBTB43,
ENSG00000218428, TSPAN9, RPL10AP9, MBD5, NOL4L-DT, AC080013.5, SCN3A, NIPA2, CD300LG, SPRY3, OR13J1, MIATNB, AC243830.2, LHX6, LGR6, RPL27AP7, RNU6-640P, SRARP, ASB5, LINC01362, ABCA1, DOCK11, ENSG00000224361, MRGPRX13P, PPP4R3B-DT,
AC112484.3, MTCL3, RNF207, GDE1, C19orf33, DHX34, ZBTB7A, ENSG00000237499, LINC02274, GUSBP1, TMEM263-DT, QDPR, CFAP184-OT1, TBX10, AC005342.2, NUDT18, ENSG00000259467, ENSG00000253937, ENSG00000233723, ENSG00000231331, NKAPP1, CSTF2T, AC139887.1, RNA5SP118, GNAT1,
RPL37AP3, HEATR4, ENSG00000262316, CAMK1, ENSG00000277986, MIR518B, ENSG00000260687, PSMB3P1, GRM3, ENSG00000260877, AKAP12, ENSG00000228616, ENSG00000279711, VDAC1, LINC01465, FAM114A1, POLR2C, RN7SL861P, LOC124903574, SCAND3P1, ACTMAP, HOXC5, KLF15, ENSG00000186152, MTHFD1L,
MTND4LP17, PRELID1, ACTG1P16, ENSG00000277732, RNU6-1039P, HOXA13, IQSEC3-AS3, MTCO1P38, ZNF396, AIRN, DDX59, IGKJ5, HEXIM2, HDAC1P2, ENSG00000236542, OOSP4B, MAPRE3, SNORD114-31, VN1R51P, MIR297, AL121772.3, OLFML2B, ENSG00000236621, AF186192.1, SENP1,
ENSG00000247381, ENSG00000259354, ACACB, FIBCD1, LINC01201, CCNB1IP1, SYNE1-AS1, TCF24, CENPH, ARHGEF26, RNU6ATAC41P, OPA1, TACSTD2, OSGIN2, RNA5SP193, MAT2A, SLA, RNPS1, AL157373.2, AL133371.1, ENSG00000229466, CTAGE11P, ENSG00000230562, MOCS1, C10orf88B,
TRBV14, MRPL15, ENSG00000250417, ENSG00000249096, GOLGA8A, ENSG00000248676, CAPN10-DT, RNY4P10, ENSG00000255786, ENSG00000236123, RPS6KB2, ENSG00000248215, LOC100422267, TCP10L3, ENSG00000233143, MIR5591, ENSG00000237259, LOC105377366, AC012360.2, CCDC166, LRRC75A, SLC19A1, ENSG00000250727, SNORD45C, AL441943.2

Factor: FOXA2 (forkhead box A2)
